Organism: Homo sapiens
Source: Enrichr library ENCODE Histone Modifications 2015
Set type: genes marked by a histone modification in a cell type, from ChIP-seq
Resource: http://genome.ucsc.edu/ENCODE/downloads.html

Genes (1881):
A1BG, AARD, AASS, ABCA15P, ABCB10, ABCE1, ABCG2, ABCG4, ABHD1, ABHD17C, ABHD6, ACBD7, ACCS, ACIN1, ACOX1, ACSS1, ACTL10, ADAM22, ADAM23, ADAMTS1, ADAMTS17, ADAMTS5, ADAMTS6, ADAMTSL5, ADAP2,
ADAT3, ADCY6, ADGB, ADGRA3, ADGRE5, ADGRG3, ADGRG6, ADIPOR1, ADM2, ADO, ADORA2B, ADRB1, AGFG1, AGPAT5, AKAP11, AKAP13, AKIRIN2-AS1, ALDH16A1, ALDH1A3, ALDH5A1, ALKBH5, ALKBH7, AMDHD1, AMDHD2, ANKEF1,
ANKRD11, ANKRD13C-DT, ANKRD18A, ANKRD20A5P, ANKRD24, ANKRD27, ANKRD34A, ANKS1B, ANO3, ANXA6, AP1S3, AP3B2, AP3S2, AP5B1, APBB1, APBB2, APCDD1, APH1A, APLN, APOC1, APOC2, APOL1, APOLD1, APP, ARFGEF1,
ARHGAP11A, ARHGAP11B, ARHGAP17, ARHGAP20, ARHGAP22, ARHGAP27, ARHGAP31, ARHGAP42, ARHGAP5, ARHGAP5-AS1, ARHGEF11, ARHGEF6, ARID1A, ARIH2OS, ARL4D, ARL6, ARL6IP4, ARL6IP6, ARMC6, ARMCX5-GPRASP2, ARSD, ASAP1, ASPNAT, ASXL1, ATF5,
ATF7IP, ATOSA, ATP10D, ATP12A, ATP8B4, ATXN10, AURKB, AXDND1, B3GNT7, B4GALT6, BACE1, BACE2, BAHD1, BAIAP2, BAMBI, BATF3, BAZ1A, BAZ1B, BCAP29, BCL10, BCL11A, BCL2L1, BCL3, BCL6, BCR,
BEND3, BEND5, BICD1, BID, BIN1, BMP1, BMP2, BMP8B, BMPER, BMPR1A, BMPR2, BMS1, BNC2, BOD1L1, BRD3, BRPF3, BSG, BSN-DT, BST1, BTAF1, BTBD2, BTBD9, BTG2, BYSL, C10orf88,
C11orf91, C14orf93, C16orf46, C17orf100, C1orf21, C1orf53, C1orf56, C1QL4, C1RL-AS1, C2CD2L, C3AR1, C3orf80, C5orf24, C7orf57, CA11, CA13, CA2, CA4, CA5B, CABP1, CACFD1, CACNA1C, CACNA2D1, CACNB3, CACNB4,
CAMK4, CAND2, CAPN1, CAPRIN2, CAPS2, CARD10, CARHSP1, CASK, CASP10, CASP6, CASP9, CATSPERE, CBX2, CBX3, CC2D2B, CCDC102B, CCDC117, CCDC122, CCDC126, CCDC142, CCDC146, CCDC170, CCDC171, CCDC22, CCDC24,
CCDC28B, CCDC38, CCDC61, CCDC62, CCDC63, CCDC74A, CCNI2, CCNJ, CCNT1, CCZ1, CCZ1B, CD200, CD274, CD70, CDC14B, CDC25A, CDH2, CDH23, CDK11A, CDK11B, CDK2AP1, CDK2AP2, CDK5R1, CDKN1C, CDO1,
CDON, CDYL2, CEACAM21, CELSR2, CELSR3, CEMIP2, CENPBD1P, CENPS, CENPS-CORT, CENPT, CEP112, CEP126, CEP170, CEP250, CEP68, CEP97, CERCAM, CERKL, CERS1, CERS2, CERT1, CFAP184, CFAP299, CFAP53, CGREF1,
CHAC1, CHCHD6, CHD2, CHD3, CHMP4A, CHMP4C, CHN1, CHORDC1, CHRNA5, CHRNA7, CHST10, CHST11, CHSY1, CIBAR1, CIBAR1-DT, CIC, CIDECP1, CIMIP2C, CIP2A, CKAP5, CLEC2B, CLN5, CLPSL2, CLPTM1, CLUHP3,
CMPK2, CMTM7, CNIH3, CNKSR2, CNN2, CNNM2, CNPY3, CNR1, CNTN4, CNTNAP2, COL24A1, COL6A4P1, COLGALT2, COPA, COPG2, COPS8, COQ10A, COQ6, COQ8B, CORO1B, CORO7, CORO7-PAM16, COX6C, COXFA4L3, CPEB2,
CPED1, CPNE8, CPOX, CR1L, CRACR2B, CRAMP1, CREBRF, CRIP2, CRTAP, CRTC3, CRY1, CRY2, CRYZ, CSAD, CSRP2, CT62, CTDSP2, CTDSPL2, CTHRC1, CTPS1, CTSA, CTSG, CTTNBP2, CUL1, CUL3,
CXADR, CXCL2, CXCL3, CXCL8, CXXC1, CYB5D1, CYFIP1, CYP2J2, CYP2S1, CYP46A1, CYRIB, DAB2, DAGLA, DAP3, DCAF13, DCLK2, DCLRE1A, DCPS, DCXR, DDX1, DECR1, DEGS2, DELE1, DENND2B, DEPDC7,
DGCR8, DGKD, DGKH, DHDH, DHFR2, DHRS4, DHRS4L1, DHX30, DICER1-AS1, DIPK2A, DIS3, DIS3L, DISP1, DISP3, DLAT, DLG1, DLG4, DLGAP1-AS1, DLL4, DLX2, DNAAF19, DNAAF9, DNAH10, DNAH7, DNAJB12,
DNAJC13, DNAJC28, DNAJC4, DNAJC7, DNAL1, DOCK3, DOCK8, DOCK9, DORIP1, DPCD, DPF2, DPP3, DPY19L1, DPY19L2, DPY19L2P2, DPY19L2P4, DPY19L3, DPYSL2, DPYSL3, DRAM1, DRC2, DRC5, DRC7, DRC8, DSG2,
DSP, DSTN, DTWD2, DTX3, DUSP1, DUSP15, DUSP2, DUT, DYNC1I1, DYNLT5, DYRK3, E2F6, ECHDC1, EDN1, EFHC2, EFHD1, EFNB2, EGLN3, EHD2, EHHADH, EIF1AX, EIF2AK4, EIF2B5, EIF3F, EIF3L,
EIF4ENIF1, EIF4G3, ELAPOR2, ELF4, ELL3, ELMOD1, ELOVL3, ELOVL5, ELP1, ELP6, EML5, EMX1, ENDOG, ENO1, ENO1-AS1, ENOSF1, ENOX1, ENTPD6, ENTPD8, EOGT, EPAS1, EPB41L3, EPB41L4A-AS1, EPHB1, EPHB6,
EPM2A, EPS8, ERCC1, ERICH5, ERMAP, ERRFI1, ERVFRD-1, ESPL1, ETS2, EXO1, EXO5, EXOSC8, EXT1, EXTL2, F2RL1, FAABTP, FABP5P3, FADD, FAHD2A, FAHD2B, FAM117B, FAM161B, FAM167A, FAM168B, FAM171B,
FAM184B, FAM185A, FAM219B, FAM221A, FAM222A, FAM225B, FAM47E-STBD1, FAM50B, FAM53C, FAM66D, FAM86B1, FAM86C1P, FANCE, FANK1, FASTKD2, FBN2, FBRSL1, FBXL15, FBXL19, FBXL2, FBXL8, FBXO11, FBXO25, FBXO30, FBXO45,
FBXW8, FDX1, FDXACB1, FEM1B, FERMT2, FGF2, FGF5, FGGY, FHOD3, FIBCD1, FJX1, FKBP9, FLJ30679, FLJ32224, FLT1, FLT3LG, FLVCR1-DT, FMC1, FMNL2, FN1, FN3K, FOLH1, FOXA1, FOXC1, FOXD1,
FOXN2, FOXO4, FRAS1, FRAT1, FRG1BP, FRMD3, FRMD5, FRMPD1, FSCN1, FSD1L, FSIP1, FST, FTSJ3, FXN, FXR1, FYN, FYTTD1, FZD2, FZD5, G2E3, GAB1, GABRB2, GADL1, GALNS, GALNT11,
GALNT16, GARIN5A, GARS1, GBE1, GBX1, GCLM, GCSH, GDF1, GDPD5, GJB6, GK5, GKAP1, GLB1L, GLIPR1L1, GLT8D1, GLUL, GNG5, GOLGA8B, GOLIM4, GORASP1, GORASP2, GPAT3, GPAT4, GPATCH1, GPATCH3,
GPHRB, GPM6A, GPN1, GPN2, GPN3, GPR162, GPR176, GPR27, GPR37, GPRC5A, GPRC5B, GPSM1, GSDMD, GSTK1, GSTO2, GSTP1, GTF3C6, GTPBP3, GUSBP1, GUSBP5, H2AC15, H2AC20, H2AC21, H2BC10, H2BC15,
H2BC18, H2BC21, H2BC26, H4C1, H4C2, H4C3, H4C9, HACD4, HAPSTR1, HAR1B, HAUS7, HCST, HDAC10, HDAC4, HDAC7, HEBP2, HECTD4, HECW2, HERPUD1, HEXD, HEXIM1, HEXIM2, HEYL, HIP1R, HIPK1,
HIPK3, HIVEP1, HIVEP2, HMBS, HMGA2, HMGN4, HMX2, HNRNPDL, HOMER2, HOTTIP, HOXA13, HOXA9, HPDL, HS3ST3B1, HSD17B7, HSD17B7P2, HSD52, HSPA12A, HTATSF1, HTR7, HTT, HTT-AS, HUNK, HYKK, IAH1,
ICA1L, ICAM2, ICAM4, ICOSLG, ID1, IDI1, IFI16, IFIT2, IFIT5, IFT25, IFT70B, IGF2BP2, IKZF1, IKZF2, IL12A, IL15, IL17D, IL4R, IMMT, ING1, ING2, INGX, INO80D, IRAG2, IRAK3,
IRS2, IRX3, IRX5, ISG20, ITGA3, ITPR2, IVD, JADE1, JADE2, JAG1, JARID2, JAZF1-AS1, JDP2, JHY, JOSD1, JOSD2, JPH1, JTB, KANSL3, KAT6A, KBTBD11, KCMF1, KCNAB2, KCND2, KCNH4,
KCNIP2, KCNK13, KCNN2, KCNQ3, KCTD16, KCTD20, KCTD8, KDM3A, KDM4A, KDM4B, KDM7A, KHDC1, KHDRBS1, KIAA0040, KIAA0319, KIAA1586, KIF1B, KIF24, KIF3C, KIF6, KIF9-AS1, KIRREL2, KLF13, KLF3, KLF3-AS1,
KLHDC1, KLHL17, KLHL23, KLHL35, KMO, KPNA3, KPNB1, KPTN, KRABD3, KRT18, LACC1, LAMA3, LAMC1, LAP3, LAPTM4A, LAPTM4B, LARP1B, LBH, LCMT2, LCORL, LENG9, LETM2, LGALSL, LGR4, LHFPL1,
LHPP, LHX9, LILRA2, LIMCH1, LIN7A, LIN9, LINC00240, LINC00466, LINC00574, LINC00954, LINC01138, LIX1L, LMNB1, LNPEP, LOC100128292, LOC100128338, LOC100129387, LOC100130093, LOC100130275, LOC100130581, LOC100130950, LOC100131193, LOC100131434, LOC100132111, LOC100132215,
LOC100132352, LOC100133091, LOC100133957, LOC100134713, LOC100134868, LOC100286793, LOC100287177, LOC100287559, LOC100287944, LOC100288069, LOC100288181, LOC100289561, LOC100302401, LOC100379224, LOC100498859, LOC100499177, LOC100499466, LOC100505483, LOC100505666, LOC100505678, LOC100505681, LOC100505715, LOC100505738, LOC100505854, LOC100506686,
LOC100507217, LOC100507421, LOC100507424, LOC100507462, LOC100507557, LOC100507567, LOC100507588, LOC100507589, LOC100507632, LOC100630918, LOC100630923, LOC145216, LOC150381, LOC153684, LOC158572, LOC202181, LOC220729, LOC255130, LOC283089, LOC283194, LOC283335, LOC283856, LOC284408, LOC284801, LOC286059,
LOC286190, LOC286367, LOC339529, LOC339874, LOC344967, LOC375190, LOC387647, LOC387723, LOC388906, LOC400752, LOC401052, LOC402160, LOC439994, LOC440434, LOC440600, LOC440700, LOC595101, LOC641298, LOC643037, LOC643339, LOC643542, LOC645513, LOC646903, LOC678655, LOC728024,
LOC728323, LOC728613, LOC728730, LOC728819, LOC728855, LOC729178, LOC729234, LOC731223, LOC84989, LONRF3, LOXL4, LRBA, LRFN2, LRFN4, LRIG3, LRP12, LRP3, LRP6, LRRC25, LRRC34, LRRC37A3, LRRC8C-DT, LRRCC1, LRTOMT, LSM11,
LTBP2, LURAP1, LY6E-DT, LYPD6B, LYRM2, LYSMD2, MADD, MAFB, MAIP1, MANEAL, MANSC1, MAP1LC3B2, MAP2K7, MAP3K1, MAP3K10, MAP3K3, MAP3K9, MAP4, MAPDA, MAPK1, MAPK6, MAPK7, MAPRE2, MARCHF8, MARCHF9,
MARCKS, MARK2, MAST2, MASTL, MATCAP2, MATN3, MATR3, MB21D2, MBLAC1, MCEMP1, MDGA1, MDH1B, ME1, MEAK7, MED11, MED16, MED24, MEGF6, MEIG1, MEMO1, MERTK, MESP2, METTL18, METTL24, METTL2A,
METTL8, MEX3B, MFGE8, MFSD1, MFSD2B, MGAT1, MGC14436, MICOS13, MIER3, MIGA2, MINDY4, MIOS, MIR124-1, MIR1248, MIR1292, MIR1469, MIR1470, MIR17HG, MIR191, MIR199B, MIR210, MIR212, MIR24-2, MIR27A, MIR3124,
MIR3184, MIR31HG, MIR3613, MIR3651, MIR3665, MIR3678, MIR3687, MIR3928, MIR3936HG, MIR423, MIR4434, MIR4469, MIR4470, MIR4488, MIR4638, MIR4645, MIR4683, MIR4710, MIR4754, MIR4783, MIR484, MIR564, MIR574, MIR638, MIR760,
MIR9-2, MIS12, MIXL1, MKLN1, MKRN1, MKS1, MLF1, MLF2, MLLT6, MLST8, MMS19, MOB2, MOGAT1, MOGS, MON1B, MPC2, MPLKIP, MPPE1, MRAP2, MRI1, MROH8, MRPL28, MRPL4, MRPL45, MRPL45P2,
MRPL48, MRPL57, MRPS12, MTARC2, MTHFS, MTSS2, MTUS1, MTX2, MX1, MXI1, MYB, MYCBP2, MYD88, MYH10, MYH7B, MYLIP, MYNN, MYO18A, MYO1D, MYO5B, MYOF, MYRIP, MZT2B, N4BP2L1, NAA16,
NAA25, NAA38, NACC2, NAGK, NAGLU, NAP1L1, NAP1L3, NAP1L4, NARS1, NATD1, NBPF1, NCAM1, NCAPD2, NCKAP5L, NCR3LG1, NDFIP2, NDNF, NDUFA11, NDUFAF3, NEDD4, NEGR1, NEK11, NELFCD, NEMP2, NEURL3,
NFE2L2, NFE2L3, NFKB1, NFYB, NHLRC1, NHSL2, NID2, NIM1K, NIPAL1, NIPAL2, NMB, NMT1, NOG, NONO, NOP53, NOPCHAP1, NOS1AP, NOTCH2NLA, NPAS2, NPBWR1, NPC1, NPHP1, NPHP3-AS1, NPHS2, NPL,
NPR3, NPRL2, NPRL3, NPY1R, NQO1, NR2F1-AS1, NR2F6, NRG2, NRM, NRN1, NRP1, NRP2, NSUN5P1, NSUN7, NT5C1A, NTN4, NTPCR, NUAK2, NUBP1, NUCB1, NUCB2, NUDT14, NUDT4, NUDT4B, NUMA1,
NUP153, NUP160, NUP62CL, NXN, OASL, OBSL1, OCEL1, OGFOD2, OGFR, OLFML2A, OLIG2, OLMALINC, OPHN1, ORAI1, ORC4, OSBP, OSR2, OTULIN, OXCT1, P4HA2, P4HTM, PAICS, PAIP1, PALS2, PANK4,
PAQR5, PARD6B, PARM1, PARP16, PAX5, PBDC1, PBLD, PBXIP1, PCBD2, PCCA, PCDH17, PCDHGA10, PCDHGA7, PCDHGB3, PCDHGB4, PCDHGB5, PCDHGB7, PCED1A, PCED1B, PCLO, PCOLCE2, PCSK5, PCSK6, PCYOX1, PDCD4,
PDE1B, PDE5A, PDE7A, PDE8A, PDLIM2, PDXDC2P, PDXP, PEAK1, PECR, PEF1, PERP, PES1, PFKFB2, PFN4, PGAM1, PGBD1, PGBD2, PHF8, PHKA2, PHOSPHO1, PI4K2A, PIEZO1, PIGB, PIGS, PIGT,
PIGX, PIK3CD, PIP4K2B, PIP5K1A, PIP5K1B, PIP5KL1, PIR, PISD, PITPNC1, PITX1, PITX3, PJVK, PKIG, PLAAT3, PLAU, PLCL1, PLEKHA2, PLEKHB2, PLEKHF1, PLEKHG2, PLEKHH2, PLEKHM1P1, PLLP, PLPP1, PLPPR1,
PLPPR4, PLSCR1, PLSCR3, PLSCR4, PLXDC2, PLXNC1, PMEL, PMS2P1, PMS2P5, PNPLA4, PNPLA7, POGK, POLR1B, POLR2J, POM121, PON3, POU3F2, PPFIA3, PPP1R12A, PPP1R26, PPP1R35, PPP1R3G, PPP1R42, PPP1R9B, PPP2R5A,
PPP3R1, PPP4R1, PPP6R1, PPT1, PRELID2, PRKAR1A, PRKAR1B, PRKCE, PRKCH, PRKCI, PRKD1, PRMT2IP, PRNP, PROCR, PROS1, PROSER2, PRPF40B, PRR18, PRR29, PRSS12, PRSS35, PSCA, PSMB2, PSMB8, PSMD13,
PTBP2, PTGFRN, PTGR3, PTMS, PTP4A1, PTPA, PTPMT1, PTPN14, PTPN21, PTPRCAP, PTPRF, PTPRG, PTPRJ, PWWP2B, PXDC1, PXK, PYCR1, QKI, RAB12, RAB21, RAB33A, RAB39A, RAB3IP, RAB40C, RAB43,
RAB6D, RABEPK, RABL2A, RABL2B, RABL3, RAC1, RAD17, RAD21L1, RAET1G, RAET1K, RALB, RALGAPA1, RANBP1, RANBP9, RAP1GAP, RASA4, RASGRP2, RASL10B, RASSF5, RAVER2, RBMS1, RBMS2, RCAN3AS, RDH10, REL,
RESF1, REV1, RFC4, RFX8, RHOB, RHOBTB3, RIBC1, RIMS3, RIOK3, RIPOR2, RMND5A, RNASE2, RNASEH2B, RND1, RNF103-CHMP3, RNF125, RNF130, RNF138P1, RNF146, RNF185, RNF19B, RNF215, RNF220, RNF38, RNF40,
RNF5P1, RNPS1, RO60, ROR2, RORB, RPL15, RPL23AP53, RPL23AP7, RPL23AP82, RPP40, RPRD2, RPRM, RPS10, RPS10-NUDT3, RPS19, RPS6KC1, RSPH3, RSPO3, RTKN2, RTL5, RTL6, RTL8A, RTL8C, RTN1, RTN4IP1,
RTN4RL2, RUNDC3B, RUSC1-AS1, RUSC2, RWDD4, RXYLT1, RYBP, SAMD13, SAMD9L, SAP30, SAXO2, SCAMP4, SCCPDH, SCGB3A1, SCIN, SCN1B, SCN9A, SCNN1G, SCYL2, SDC1, SDS, SEC22C, SEC24B, SELENOM, SEMA3A,
SEMA3G, SEMA4B, SEMA4F, SEMA5B, SEPTIN3, SERPINB9, SETD9, SF3B4, SFI1, SGCB, SGF29, SGK3, SGMS2, SGPP2, SH2B1, SH2D3A, SH3BGRL2, SH3BGRL3, SH3GL2, SH3GLB1, SHC4, SHFL, SHISA5, SHOC2, SHPRH,
SIAH1, SIAH2, SIDT1, SIDT2, SIGLEC17P, SIMC1, SIX1, SIX4, SLAIN2, SLAMF6, SLC12A2-DT, SLC12A4, SLC15A3, SLC16A13, SLC18B1, SLC22A4, SLC22A5, SLC24A3, SLC25A14, SLC25A15, SLC25A33, SLC25A4, SLC27A2, SLC2A1, SLC2A13,
SLC2A8, SLC35D2, SLC35E4, SLC35F2, SLC35G2, SLC37A2, SLC38A1, SLC39A10, SLC41A1, SLC44A1, SLC4A1AP, SLC5A3, SLC6A4, SLC6A6, SLC71A2, SLC71A3P, SLC7A1, SLC8A1, SLC9A2, SLC9A7P1, SLCO4C1, SLF2, SLFN5, SLIRP-OT1, SLPI,
SMAD3, SMAD4, SMAD6, SMARCA2, SMDT1, SMG7-AS1, SMIM10L2A, SMIM13, SMIM26, SMO, SMURF2, SMYD2, SNHG4, SNORA13, SNORA14B, SNORA16A, SNORA21, SNORA44, SNORA48, SNORA50C, SNORA64, SNORA65, SNORA71D, SNORA78, SNORA7A,
SNORA80B, SNORA81, SNORA84, SNORA9, SNORD12B, SNORD12C, SNORD139, SNORD15A, SNORD16, SNORD18A, SNORD18B, SNORD2, SNORD27, SNORD28, SNORD30, SNORD32A, SNORD35B, SNORD38A, SNORD43, SNORD45C, SNORD48, SNORD50B, SNORD54, SNORD55, SNORD58A,
SNORD58C, SNORD59A, SNORD60, SNORD61, SNORD68, SNORD74, SNORD75, SNORD76, SNORD78, SNORD79, SNORD80, SNORD87, SNORD88C, SNRPA, SNRPC, SNRPD2, SNRPD3, SNTA1, SNTB2, SORT1, SOWAHD, SOX12, SP1, SP110, SP140,
SP3, SP5, SPACA5, SPAG4, SPAG6, SPATA33, SPATA6, SPATS1, SPATS2, SPCS1, SPEN-AS1, SPIN1, SPIN3, SPMIP4, SPN, SPPL2A, SPRED1, SPTBN1, SQOR, SRCAP, SRGAP3, SRP54, SRSF8, SS18L1, SS18L2,
SSH2, SSTR2, ST3GAL2, ST6GAL1, ST7-AS1, ST8SIA5, STAC, STAG3, STARD5, STC2, STIM1, STK11, STK11IP, STK17A, STK35, STKLD1, STON1, STPG2, STRIP2, STUB1, STX3, STXBP5, SUCNR1, SUGP2, SUGT1P1,
SUPT3H, SUZ12, SUZ12P1, SV2A, SVIL, SWSAP1, SYCP2L, SYN1, SYNCRIP, SYNGR1, SYNGR4, SYNPO2, SYPL1, SYPL2, SYTL2, TAF3, TAF4, TAF5L, TAF6, TAF9, TARBP1, TBC1D1, TBC1D30, TBC1D9B, TBCD,
TBCE, TBCK, TBX2, TBX20, TBXAS1, TCEA1, TEFM, TEKT4P2, TEN1, TEN1-CDK3, TENT4A, TENT5B, TERF1, TERT, TES, TET1, TEX9, TFCP2L1, TFEC, TGFBR2, TGM2, THAP10, THAP7, THAP7-AS1, THEM4,
TICAM1, TIGD6, TIPARP-AS1, TIRAP, TLCD4-RWDD3, TLE1, TLK2, TLR5, TM2D1, TMEFF1, TMEM117, TMEM123, TMEM130, TMEM131, TMEM132E-DT, TMEM138, TMEM144, TMEM14C, TMEM151A, TMEM164, TMEM168, TMEM201, TMEM217, TMEM221, TMEM255B,
TMEM266, TMEM35B, TMEM37, TMEM42, TMEM45A, TMEM53, TMEM59L, TMEM63A, TMEM74, TMEM86A, TMEM91, TMPPE, TMT1A, TMTC2, TNFAIP3, TNFRSF10B, TNFRSF11B, TNFRSF14, TNRC18, TNRC6B, TNS2, TOE1, TONSL, TOPORS, TOR1AIP1,
TOR3A, TOR4A, TP53I11, TP53INP1, TP53INP2, TPD52, TPI1, TPI1P2, TPRN, TRAF3, TRAF3IP2, TRAF5, TRAPPC11, TRAPPC4, TRAPPC6A, TRIM28, TRIM6-TRIM34, TRIM62, TRIM7, TRMT11, TRMU, TRNP1, TRPC3, TRPM4, TSC22D3,
TSEN34, TSGA10, TSPYL2, TTC19, TTC21A, TTC22, TTC23, TTC23L, TTC29, TTC31, TTC38, TTLL11, TTLL13, TTLL3, TTLL9, TUBA4B, TUBA8, TUBB4A, TUBG2, TVP23B, TVP23C, TVP23C-CDRT4, TWIST1, TXNDC12, TXNL4B,
TXNRD3, TYRO3, TYW1, U2AF2, UACA, UAP1L1, UBE2E1, UBE2E2, UBE2I, UBE2V2, UBE3C, UBLCP1, UBN1, UBN2, UBR3, UBR5, UBTD1, UBXN2B, UFC1, ULBP2, ULBP3, ULK1, UNC13B, UNG, UNK,
UPP1, UQCC1, UQCRFS1, USF2, USP18, USP25, USP34, USP42, USP53, VAMP4, VASH2, VAT1L, VCAN, VDAC2, VMA22, VPS26B, VPS37C, VPS45, WARS2, WASH2P, WBP1, WDR11, WDR13, WDR54, WDR70,
WHAMM, WHRN, WIPF1, WNT10B, WT1-AS, WTAP, WWC1, WWTR1-AS1, XKR8, XXYLT1, YAP1, YBX1, YEATS4, YIPF6, YJU2, YPEL2, YWHAH-AS1, YWHAQ, YY1AP1, ZBBX, ZBED3, ZBTB20, ZBTB37, ZBTB44, ZBTB47,
ZC2HC1C, ZC3H12C, ZCWPW1, ZDBF2, ZDHHC14, ZDHHC21, ZFAND1, ZFAND3, ZFHX2, ZFHX4, ZFP36L1, ZFP41, ZFP69, ZFX, ZFYVE26, ZFYVE28, ZHX2, ZIK1, ZMYM1, ZMYND10, ZMYND12, ZNF134, ZNF140, ZNF155, ZNF2,
ZNF200, ZNF22, ZNF22-AS1, ZNF233, ZNF252P-AS1, ZNF253, ZNF284, ZNF286A, ZNF286B, ZNF334, ZNF335, ZNF33A, ZNF33B, ZNF347, ZNF391, ZNF395, ZNF414, ZNF419, ZNF428, ZNF431, ZNF440, ZNF473, ZNF486, ZNF501, ZNF510,
ZNF526, ZNF543, ZNF544, ZNF57, ZNF570, ZNF574, ZNF620, ZNF628, ZNF629, ZNF641, ZNF652, ZNF658, ZNF688, ZNF697, ZNF702P, ZNF717, ZNF740, ZNF765, ZNF771, ZNF773, ZNF777, ZNF783, ZNF784, ZNF787, ZNF815P,
ZNRF2P1, ZNRF2P2, ZRANB3, ZSWIM2, ZSWIM4, ZXDB

Set: H3K4me3 HL-60 hg19
